3-hydroxyisobutyrate dehydrogenase activity (GO:0008442)
Homo sapiens, miEAA, GO Annotations indirect mature

microRNAs (19):
hsa-miR-6873-3p hsa-miR-1228-3p hsa-miR-215-5p hsa-miR-6817-3p hsa-miR-4768-5p hsa-miR-412-3p hsa-miR-6837-3p hsa-miR-6754-3p hsa-miR-3124-3p hsa-miR-1236-3p hsa-miR-942-5p hsa-miR-34a-5p hsa-miR-520f-5p hsa-miR-627-3p hsa-miR-6833-3p hsa-miR-377-3p hsa-miR-6515-3p hsa-miR-192-5p hsa-miR-7110-3p
